# POU2F2 (POU class 2 homeobox 2)

Organism: Homo sapiens
Source: ChEA3 tissue library, prostate
Content: genes co-expressed with the factor in samples of this tissue

Co-expressed genes (300):
SIRPG, CCL19, CD3E, CD3D, TGFB1I1, CD37, TRBC1, NTM, NKG7, CXCR3, UBASH3A, PARVG, RASAL3, IGFBP4, RAC2, ACTN1, FYN, CORO1A, IL2RB, CXorf65, PGAM4P2, TRAC, IL7R, ARHGAP31, ARHGAP9,
RTL8B, SHFL, PDLIM7, TRBC2, TMC8, ROBO4, ITGAL, JAK3, TIMP1, TRBV18, CCDC92, TRBV13, TGFB1, MCAM, CD74, CCL5, HLA-DPB1, ARHGDIB, LGALS1, GLIPR1, POLM, EPB41L3, FBN2, TRBV15, IGLC2,
CAMK2G, COL6A2, IL2RG, FCHSD1, SLC7A3, BTN3A1, ANXA11, COL6A1, EVI2B, ACOT9, CST7, SERPING1, RRAS, UBA7, HLA-DRB5, IGLV1-47, MMP2, PTN, SELPLG, CLMP, C1R, MOXD1, CCL21, HLA-DPA1, MFAP4,
C1QTNF1, AOX1, SMTN, PRNP, IGHV1-24, BTK, SRGN, IGHV1OR15-1, RP11-294C11.4, CCL11, MS4A1, IL16, IGLV2-11, TRBV7-2, TRBV7-6, CD68, INHBB, CTSC, MXRA7, TRAV13-1, VIM, MYO1F, FCGRT, HLA-DRB1, CXCL9,
HLA-DOA, SFRP2, GBX2, APOBEC3C, PPP1R12C, IGF2BP2, DGKA, AC009961.5, NLRP1, ABLIM3, TCF7L1, RFTN1, CCR7, MATN2, CRTAP, SPATS2L, NAPSB, FHL1, ABI3BP, MAP3K3, NR2F1, C3, UPF3B, NDST2, IFITM2,
EMP3, ISLR, VCL, CD4, IGHM, LPXN, TRBV9, HLA-DRA, KRT81, COL4A2, MRPS18CP6, CD79B, SCARA3, TNFSF12, CIRSR, TRAJ36, TFPI2, EIF3CL, LCAT, A2M, INSYN2B, FGD1, SPEG, HGSNAT, DTX3,
CCDC69, FXYD5, LIMD2, DECR1, ADAM19, DPF3, PLTP, PPP1R18, NES, SIRPB3P, FBLN1, GLT8D2, RASGRP2, FAIM2, UPF3A, ALOX5AP, ATF6B, CLIP3, ERCC1, FUT8, FOXA2, AOC3, STAT6, LIMS2, GPR4,
COTL1, EPB41L2, SH2B3, TBX21, TRBV5-4, LOXL1, DENND2A, SIRPD, FOXC1, INHBA, IFFO1, CERS5, IL18BP, FGF1, TCEAL9, STRADA, WNT7A, PKIG, SLC8B1, TRIM38, RAMP2, ITGB2, IRF9, ASAP1, SH2D3C,
SAP30BP, PLEC, PXK, TRBV25-1, MFGE8, IGLV8-61, KIAA1549L, TRAJ31, FLNC, C1S, EPHB6, TNC, PKIA, NEXN, CST3, SH3BGRL, GSTK1, RP11-60E8.4, APOBEC3G, OXTR, OSBPL7, STING1, IGKV1D-39, PXDC1, HMGA2,
BTN3A3, MGP, TMUB2, TGFBR2, CDH11, MROH3P, ARHGEF1, MUC7, RP11-383F6.1, SEPTIN6, COL13A1, TYROBP, HLA-DMA, PILRB, CMTM3, THY1, TJAP1, TRBV12-3, TMEM176B, PRKD2, SOD3, EVA1A, ADAM33, PTK2, TMEM255B,
WWTR1, EFEMP2, ACTA2, RBMS1, NYNRIN, FOSL1, FYB1, GIMAP5, GORASP2, FBLN5, PLCD4, HLA-A, CD19, CCN3, P2RY10, GABBR1, FLNA, PLVAP, CHST11, FKBP1A, GNAI2, LTBP1, ENG, PXN, IGFBP6,
BGN, RP4-742C19.12, LCP2, FST, VEGFC, SLC12A4, PODXL, ADIRF, SERPINF1, SLC15A3, NPAS2, SNAPC1, ATG7, PXDN, ZNF469, GGT5, IL1B, BMP4, PRELP, CEP164, CPQ, ADA2, DENND2B, SCGB3A2, GPX8
